Gene list: MP_IMPAIRED_URETERIC_PERISTALSIS
Species: Mus musculus
Database: MSigDB 2026.2.Mm, Mammalian Phenotype Ontology
Description: any anomaly in the wavelike sequence of involuntary muscular contraction and relaxation that passes along the ureter, thus propelling urine from the kidney pelvis to the urinary bladder
Exact source: MP:0011480

Members (5):
- Clmp (CXADR-like membrane protein)
- Crim1 (cysteine rich transmembrane BMP regulator 1)
- Dlg1 (discs large MAGUK scaffold protein 1)
- Lmod1 (leiomodin 1 (smooth muscle))
- Tshz3 (teashirt zinc finger family member 3)
